Organism: Mus musculus
Source: Gene Ontology annotations
Aspect: biological process
Evidence codes: IBA biological aspect of ancestor; IDA direct assay; IEA electronic annotation; IMP mutant phenotype; ISO sequence orthology; ISS sequence or structural similarity; NAS non-traceable author statement

Genes annotated directly (18):
- Brd4 (bromodomain containing 4): acts upstream of or within, ISO
- Chek1 (checkpoint kinase 1): acts upstream of or within, ISO
- Camk2d (calcium/calmodulin-dependent protein kinase II, delta): involved in, ISO
- Cdc25b (cell division cycle 25B): involved in, ISS; IBA; IEA; ISO
- Pbx1 (pre B cell leukemia homeobox 1): acts upstream of or within, IMP (positively regulates G2/M transition of mitotic cell cycle) PMID:22560297
- Smarcd3 (SWI/SNF related BAF chromatin remodeling complex subunit D3): involved in, ISO; IEA
- Wnt10b (WNT family member 10B): acts upstream of or within, IDA PMID:19056892
- Cdc25c (cell division cycle 25C): involved in, IBA
- Sin3a (SIN3 transcription regulator family member A): acts upstream of or within, IMP PMID:15998811
- Hspa2 (heat shock protein family A (Hsp70) member 2): acts upstream of or within, IMP PMID:9247342
- Pim1 (Pim1, proto-oncogene, serine/threonine kinase): involved in, ISO
- Mta3 (metastasis associated 3): acts upstream of or within, IMP (positively regulates G2/M transition of mitotic cell cycle) PMID:22075476
- Cdc25a (cell division cycle 25A): involved in, ISS; IBA; IEA; ISO
- Wee1 (WEE 1 homolog 1 (S. pombe)): acts upstream of or within, ISO
- Cdc7 (cell division cycle 7): involved in, ISO
- Fbxo5 (F-box protein 5): involved in, ISS; IBA; IEA; ISO
- App (amyloid beta precursor protein): acts upstream of or within, IMP (positively regulates G2/M transition of mitotic cell cycle) PMID:15561424
- Lmnb1 (lamin B1): involved in, NAS PMID:19028838

Genes annotated directly: involved in, ISS; IEA; ISO (4):
- Cdk4 (cyclin dependent kinase 4)
- Ccnd1 (cyclin D1)
- Rad51b (RAD51 paralog B)
- Rad51c (RAD51 paralog C)

Genes annotated directly: involved in, IEA; ISO (9):
Cdk1 Dtl Vps4b Stox1 Rrm1 Rrm2b Rab11a Ccnb1 Rcc2

GO term: positive regulation of G2/M transition of mitotic cell cycle
Any signaling pathway that activates or increases the activity of a cell cycle cyclin-dependent protein kinase to modulate the switch from G2 phase to M phase of the mitotic cell cycle.
Identifier: GO:0010971
Synonyms: positive regulation of mitotic entry
Parent terms: is a regulation of G2/M transition of mitotic cell cycle; is a positive regulation of mitotic cell cycle phase transition; is a positive regulation of cell cycle G2/M phase transition
Regulates: positively regulates G2/M transition of mitotic cell cycle
